microRNA set: negative regulation of cytokine production involved in immune response (GO:0002719)
Species: Rattus norvegicus
Database: miEAA, GO Annotations indirect mature

microRNAs (1):
- rno-miR-21-5p
